Organism: Homo sapiens
Source: DGIdb

Targets (12):
- GABRA5 (gamma-aminobutyric acid type A receptor subunit alpha5): TEND, TdgClinicalTrial
- GRIK2 (glutamate ionotropic receptor kainate type subunit 2): TEND, TdgClinicalTrial
- CHRNA7 (cholinergic receptor nicotinic alpha 7 subunit): TEND, TdgClinicalTrial
- CYP2C19 (cytochrome P450 family 2 subfamily C member 19): PharmGKB
- GABRA2 (gamma-aminobutyric acid type A receptor subunit alpha2): TEND, TdgClinicalTrial
- GABRA6 (gamma-aminobutyric acid type A receptor subunit alpha6): TEND, TdgClinicalTrial
- GRIA2 (glutamate ionotropic receptor AMPA type subunit 2): TEND, TdgClinicalTrial
- GABRA1 (gamma-aminobutyric acid type A receptor subunit alpha1): TEND, TTD, TdgClinicalTrial
- GABRA4 (gamma-aminobutyric acid type A receptor subunit alpha4): TEND, TdgClinicalTrial
- CHRNA4 (cholinergic receptor nicotinic alpha 4 subunit): TEND, TdgClinicalTrial
- AR (androgen receptor): DTC
- GABRA3 (gamma-aminobutyric acid type A receptor subunit alpha3): TEND, TdgClinicalTrial

Compound: MEPHOBARBITAL
